Set: Plant_embryo
Species: Homo sapiens
Database: Enrichr library Jensen TISSUES
Set type: genes or proteins expressed in a tissue or cell type
Resource: http://tissues.jensenlab.org/

Genes (62):
- AGPS (alkylglycerone phosphate synthase)
- ALDH18A1 (aldehyde dehydrogenase 18 family member A1)
- APEX1 (apurinic/apyrimidinic endodeoxyribonuclease 1)
- ATP12A (ATPase H+/K+ transporting non-gastric alpha2 subunit)
- ATP4A (ATPase H+/K+ transporting subunit alpha)
- BBOX1 (gamma-butyrobetaine hydroxylase 1)
- BBX (BBX high mobility group box domain containing)
- CALM1 (calmodulin 1)
- CALM2 (calmodulin 2)
- CALM3 (calmodulin 3)
- CAT (catalase)
- CRY1 (cryptochrome circadian regulator 1)
- CYTH3 (cytohesin 3)
- DECR1 (2,4-dienoyl-CoA reductase 1)
- DET1 (DET1 partner of COP1 E3 ubiquitin ligase)
- DNAJC22 (DnaJ heat shock protein family (Hsp40) member C22)
- EPX (eosinophil peroxidase)
- ETFA (electron transfer flavoprotein subunit alpha)
- GAPDH (glyceraldehyde-3-phosphate dehydrogenase)
- GLUL (glutamate-ammonia ligase)
- GOLPH3 (golgi phosphoprotein 3)
- GPSM2 (G protein signaling modulator 2)
- GUSB (glucuronidase beta)
- HBS1L (HBS1 like translational GTPase)
- IDH2 (isocitrate dehydrogenase (NADP(+)) 2)
- IGSF9 (immunoglobulin superfamily member 9)
- IRF6 (interferon regulatory factor 6)
- LARS1 (leucyl-tRNA synthetase 1)
- LLGL1 (LLGL scribble cell polarity complex component 1)
- LOX (lysyl oxidase)
- LPO (lactoperoxidase)
- LRBA (LPS responsive beige-like anchor protein)
- LSM4 (LSM4 homolog, U6 small nuclear RNA and mRNA degradation associated)
- MDH1 (malate dehydrogenase 1)
- ME3 (malic enzyme 3)
- MGAM (maltase-glucoamylase)
- MRS2 (magnesium transporter MRS2)
- MT-CYB (mitochondrially encoded cytochrome b)
- MT-TH (mitochondrially encoded tRNA histidine)
- NHERF1 (NHERF family PDZ scaffold protein 1)
- PIF1 (PIF1 5'-to-3' DNA helicase)
- PPA1 (inorganic pyrophosphatase 1)
- PRH1 (proline rich protein HaeIII subfamily 1)
- PRH2 (proline rich protein HaeIII subfamily 2)
- PRODH (proline dehydrogenase 1)
- PTCHD3 (patched domain containing 3 (gene/pseudogene))
- PYDC1 (pyrin domain containing 1)
- PYGL (glycogen phosphorylase L)
- RDH11 (retinol dehydrogenase 11)
- SAMHD1 (SAM and HD domain containing deoxynucleoside triphosphate triphosphohydrolase 1)
- SLK (STE20 like kinase)
- TMEM37 (transmembrane protein 37)
- TNFRSF10B (TNF receptor superfamily member 10b)
- TPO (thyroid peroxidase)
- TRIM37 (tripartite motif containing 37)
- TRIT1 (tRNA isopentenyltransferase 1)
- TWIST1 (twist family bHLH transcription factor 1)
- TYRP1 (tyrosinase related protein 1)
- UGP2 (UDP-glucose pyrophosphorylase 2)
- WDTC1 (WD and tetratricopeptide repeats 1)
- XK (X-linked Kx blood group antigen, Kell and VPS13A binding protein)
- ZBTB22 (zinc finger and BTB domain containing 22)
